# TG(22:4(7Z,10Z,13Z,16Z)/20:4(5Z,8Z,11Z,14Z)/18:3(9Z,12Z,15Z))

Organism: Homo sapiens
Source: Harmonizome dataset HMDB Metabolites of Enzymes
Set type: metabolite
Association: protein-metabolite associations by manual literature curation
Measurement: association by literature curation

Genes (34):
- DGAT2 (diacylglycerol O-acyltransferase 2)
- CETP (cholesteryl ester transfer protein)
- CD36 (CD36 molecule (CD36 blood group))
- PNLIP (pancreatic lipase)
- MGLL (monoglyceride lipase)
- MOGAT3 (monoacylglycerol O-acyltransferase 3)
- LIPC (lipase C, hepatic type)
- APOC3 (apolipoprotein C3)
- PNPLA3 (patatin like domain 3, 1-acylglycerol-3-phosphate O-acyltransferase)
- PNLIPRP2 (pancreatic lipase related protein 2 (gene/pseudogene))
- APOA4 (apolipoprotein A4)
- APOB (apolipoprotein B)
- LPL (lipoprotein lipase)
- LIPF (lipase F, gastric type)
- SLC27A1 (solute carrier family 27 member 1)
- LIPG (lipase G, endothelial type)
- PNPLA4 (patatin like domain 4, phospholipase and triacylglycerol lipase)
- CEL (carboxyl ester lipase)
- MTTP (microsomal triglyceride transfer protein)
- CES1 (carboxylesterase 1)
- CPT1A (carnitine palmitoyltransferase 1A)
- PLB1 (phospholipase B1)
- MOGAT1 (monoacylglycerol O-acyltransferase 1)
- P4HB (prolyl 4-hydroxylase subunit beta)
- APOA5 (apolipoprotein A5)
- LIPA (lipase A, lysosomal acid type)
- DGAT1 (diacylglycerol O-acyltransferase 1)
- MOGAT2 (monoacylglycerol O-acyltransferase 2)
- CPT1B (carnitine palmitoyltransferase 1B)
- APOA1 (apolipoprotein A1)
- CPT2 (carnitine palmitoyltransferase 2)
- PNLIPRP1 (pancreatic lipase related protein 1)
- APOE (apolipoprotein E)
- LIPE (lipase E, hormone sensitive type)

Link: http://www.hmdb.ca/metabolites/HMDB54813
